tetrahydrofolylpolyglutamate biosynthetic process
Escherichia coli K-12, Gene Ontology annotations

The chemical reactions and pathways resulting in the formation of tetrahydrofolylpolyglutamate, a folate derivative comprising tetrahydrofolate attached to a chain of glutamate residues.

Identifier: GO:0046901
Synonyms: tetrahydrofolate polyglutamylation; tetrahydrofolyl-[Glu](n) biosynthesis; tetrahydrofolyl-[Glu](n) biosynthetic process; tetrahydrofolylpolyglutamate anabolism; tetrahydrofolylpolyglutamate biosynthesis; tetrahydrofolylpolyglutamate formation
Parent terms: is a folic acid-containing compound biosynthetic process; is a tetrahydrofolylpolyglutamate metabolic process
Aspect: biological process
Evidence codes: EXP inferred from experiment; IEA electronic annotation

Genes annotated directly (1):
- folC (bifunctional folylpolyglutamate synthetase/dihydrofolate synthetase): acts upstream of or within, EXP PMID:1939056 | involved in, IEA
